Cell type: Plasma cell, Blood
Species: Homo sapiens
Database: CellMarker 2.0
Cell Ontology: CL:0000786
Papers: Cell-centred meta-analysis reveals baseline predictors of anti-TNFα non-response in biopsy and blood of patients with IBD. Gut 2019 (PMID 29618496) | Multi-parametric single cell evaluation defines distinct drug responses in healthy hematologic cell that are retained in corresponding malignant cell types. Haematologica 2019 (PMID 31439679) | A Computational Pipeline for the Diagnosis of CVID Patients. Frontiers in immunology 2019 (PMID 31543876) | Enhancing the R-ISS classification of newly diagnosed multiple myeloma by quantifying circulating clonal plasma cells. American journal of hematology 2019 (PMID 31867775) | Single-cell RNA sequencing reveals the heterogeneity of liver-resident immune cells in human. Cell discovery 2020 (PMID 32351704) | B7-H1 Promotes the Functional Effect of Human Gingiva-Derived Mesenchymal Stem Cells on Collagen-Induced Arthritis Murine Model. Molecular therapy : the journal of the American Society of Gene Therapy 2020 (PMID 32707035) | Single-Cell Sequencing of Peripheral Mononuclear Cells Reveals Distinct Immune Response Landscapes of COVID-35 and Influenza Patients. Immunity 2020 (PMID 32783921) | No detectable alloreactive transcriptional responses under standard sample preparation conditions during donor-multiplexed single-cell RNA sequencing of peripheral blood mononuclear cells. BMC biology 2021 (PMID 33472616)
Tissue: Blood
Condition: normal

Marker genes (14):
- CD19 (CD19 molecule): experiment (PMID 33593977)
- CD27 (CD27 molecule): experiment (PMID 33567273, 33593977, 34521850, 34557188, 35250991)
- CD38 (CD38 molecule): experiment (PMID 32707035, 33567273, 33593977, 34521850, 34531370, 34557188); review (PMID 31867775)
- CD79A (CD79a molecule): review (PMID 34785648)
- DPEP1 (dipeptidase 1): experiment (PMID 32351704)
- IGHA1 (immunoglobulin heavy constant alpha 1): experiment (PMID 34521850)
- IGHA2 (immunoglobulin heavy constant alpha 2 (A2m marker)): experiment (PMID 32351704)
- IGHG1 (immunoglobulin heavy constant gamma 1 (G1m marker)): experiment (PMID 32783921, 34521850)
- IGKC (immunoglobulin kappa constant): experiment (PMID 32351704)
- IGTA4: experiment (PMID 33593977)
- JCHAIN (joining chain of multimeric IgA and IgM): experiment (PMID 32351704)
- MZB1 (marginal zone B and B1 cell specific protein): experiment (PMID 32783921, 33472616, 34001847, 34531370)
- SDC1 (syndecan 1): reported as CD138; experiment (PMID 29618496, 31439679, 31543876, 32707035, 33593977, 33891889); review (PMID 31867775)
- XBP1 (X-box binding protein 1): experiment (PMID 34001847)
